T-24
Homo sapiens, Harmonizome dataset GDSC Cell Line Gene Expression Profiles

Set type: cell line
Association: gene-cell line associations by differential expression of gene across cell lines
Measurement: gene expression by microarray

High expression (233):
ALG13, PANK2, RIN2, IKBKG, SLCO4A1, PLEKHM1, GDI1, PNPLA2, SEMA3F, SMR3B, IDUA, ARR3, SMOX, PCDH1, HRAS, ARSA, FLNA, SIRT6, CYB5R3, CENPB, ECE1, LTBP2, MRC2, TRPC4AP, PHC2,
PTDSS2, MYO1C, PACS1, ZDHHC24, MORF4L1, CDC42EP2, KLC1, HMGCL, PAX8, CBX7, GPR137, APLP2, TGOLN2, PLA2G15, IRF7, IVD, PLXNA3, CNTF, SPSB3, SCAMP1, STK11, TCEAL4, TGFB1I1, FKBP1A, FAM3A,
ZNF133, LOC440895, RBMX2, BSDC1, GNB5, TP53BP1, YWHAB, ABCA6, TMEM132A, PTX3, MTMR8, SIK2, BDKRB2, NME3, DDX17, GALNS, SRSF5, CARS1, GSS, VPS39, PLSCR3, TPP1, DOT1L, FTH1P5, OGFR,
LTBR, BTBD7, CSF3, STX16, GMEB2, DHRS1, ARFGAP1, RPL37A, CST4, COL7A1, ANGPTL4, ZNF500, MTMR3, SLC9A8, RHBDF1, INTS5, MRPL41, HTR1D, PEX16, HDLBP, MECP2, JRKL, LRRC14, HEMK1, TGM2,
TSPAN31, ECHDC2, GRINA, PLK3, MEGF6, DGCR2, NAA40, TMUB2, STAU1, CRAT, ZNF337, GRN, RELA, VEGFB, SGSM2, WSB1, CXCL6, MFN2, PLXNB2, CDIPT, IDS, BRF1, CTDSP2, SYDE1, TMEM127,
RASSF7, ATP6AP1, UBOX5, VPS11, TBC1D2B, ACKR5, LRFN4, MUS81, SIRPB1, GFAP, CDC42BPB, ITPA, NSFL1C, IGFBP4, GGA1, BTNL2, TRADD, SGSH, PLCB3, LAMA5, GFOD3P, LRCH3, KIAA0319L, FBXL8, SLC12A4,
KDM6B, SHPK, TAFAZZIN, NFATC2IP, MZF1, TRIM8, PEX14, KTN1, APBB1, RAB1B, UROD, OSBPL7, CPNE1, KBTBD4, BCL2L1, LTBP3, ARAP3, CLCN7, ATOH1, NFAT5, TRIM5, LRP10, B4GALT7, TTBK2, RPL27A,
LAMP1, SNPH, CAMTA2, KAT2A, BET1L, NUBP2, KLHL1, NR2E3, SLC14A1, SCAND1, TM9SF1, SLC22A1, MPG, AP1G2, ELMO2, GREM2, ASB1, NGB, TFE3, INPPL1, PEX26, MRPL52, FAM50A, TRIOBP, TCEA2,
FZD7, KRT85, SLC2A6, BNC1, MRPL49, SMAD3, SLC10A3, GLRA1, CLSTN3, NAGPA, PLA2G5, FZD4, RFNG, PRAF2, ZGPAT, VPS13C, TK2, PSMF1, TOB2, FGF3, TEK, ARAP1, NSMF, MAP3K11, ADD1,
GTPBP1, SLC15A3, TPD52L2, CXCL8, CYBA, AADAC, TRPC2, KCNJ2

Low expression (184):
PDCD5, ILF2, DSCC1, KIF20B, MANEA, ATP5PO, CYCS, HSPE1, TPRKB, CUTC, ATP5PB, RFC4, KIF14, KIF11, COXFA4, CDC25C, RAB28, BRAF, HSP90AB1, TCP1, SSBP2, RFC2, CDC37L1, CEP85, PRIM1,
CCT5, PSMG1, DLL3, LSM3, PSMA2, ASPM, PLA2G12A, FASTKD2, MPHOSPH10, CDC7, ACOT13, SNRPE, NOL11, SCGB2A2, APOO, CCNB1, NDUFV2, CACYBP, AZIN1, NUP155, PRDX3, TMPO, USP39, MRPL13, FASTKD4,
WDR77, MRPL15, CDKN3, LSM7, GEMIN6, LSM5, VDAC2, RPA3, UQCRFS1, RIDA, MRPL58, TFB2M, LRPPRC, EDA, MRPL18, XRCC5, IMMT, MTIF2, PSMD11, GLE1, SGPP1, MDH1, CCT4, NUP205, MRPS7,
PHB1, ELP3, NEK2, SYT5, TRIM24, ATP5F1C, BUB1, ZNF273, HDDC2, GNPAT, GMCL1, DDX39A, NUTF2, NUP153, SLC25A40, TYMS, PPIA, CDC5L, METAP1, ST6GAL1, GTF2F2, GMNN, RAN, NUP88, THAP1,
PEX6, MPC1, TOP2A, COPS3, EIF2B1, DLD, HSPA4, CENPA, CKS1B, KIF22, ACP1, MPC2, GLUD2, MCM6, TTK, DEPDC1, BIRC5, MCM3, CENPN, PLCH1, MARCHF1, HMGB3P1, TACC3, CKS2, MYH14,
FANCC, PDHA1, ACTR3B, KIF18A, MEG3, PTGES3, DNAJC2, IARS2, NUP107, MAD2L1, UBXN8, CUL3, TPX2, CAND1, C1GALT1, PPA1, PBK, CHCHD2, IDI1, INTS12, GPN3, NRP2, PGD, ATP5MF, NDUFB3,
SNRPC, DBF4, GSK3A, PPM1D, MCM10, REPS1, FARS2, CDC20, OIP5, CDC6, HAT1, PRKCH, ZWILCH, CUL1, RFC3, HMMR, DUS4L, AKT2, HRH4, NOL7, NOP16, ULBP1, CCNB2, MTREX, RAB35,
PSMD14, PSMA3, NCAPH, DAP3, SORL1, TAF1A, TYRO3, NGDN, PTTG1
